hsa-miR-140-3p
Homo sapiens, Harmonizome dataset TargetScan Predicted Conserved microRNA Targets

Link: http://www.targetscan.org/cgi-bin/targetscan/vert_70/targetscan.cgi?mirg=hsa-miR-140-3p
Set type: microRNA
Association: target gene-microRNA associations predicted using conserved miRNA seed sequences
Measurement: association by computational motif search

Genes (387):
SGIP1 ACVR2B REEP5 FAIM SLC5A3 PCDH8 RBFOX2 BSN DENND11 CHL1 UBAP2L RASGEF1B NCAN ZC3H6 SMARCA2 ZBTB38 UBXN10 CCDC179 GOPC SPRED2 TRIM33 LMX1A PLPP3 PEAK1 MARVELD2
KCTD6 ARHGAP17 DNM1 CBL NFYA VGLL2 SLC10A4 SAMD8 SMCR8 RRAS2 B3GALNT1 TAB2 NAP1L5 PROSER1 SSR3 SYNC NUP188 MARCHF6 RARB KMT5B KCTD11 SDC4 VCPIP1 ATL2 ZNF777
TTYH3 WNT5A NKRF LDLRAD4 TYRO3 GPR158 PTCH1 REPS2 ZFPM2 APLNR AP2A2 MARCKS IFRD1 ATXN7L3B FOXG1 SCHIP1 APLP2 IQCJ-SCHIP1 SMIM13 FBXL20 NSF NR2F2 MAP1LC3A TADA3 OTX2
PITPNM3 GRM2 C1GALT1 GAB2 FBXO33 DDX52 YWHAZ HR FCRLB TSTD2 KLF4 RAB2A PURG GLG1 IL18RAP SMARCC1 DENND6A NOVA1 ARF5 CAPZB SOBP NUP153 HYOU1 METAP2 AGO2
NRG3 NDST1 TRIM39 RTL3 DAZAP2 NGB SMARCC2 CPEB1 SPPL3 SRGAP3 CD274 CNEP1R1 SGSM1 ITK DCUN1D3 MRFAP1 SAR1A ZC3H4 HS6ST2 FGF9 CAPRIN1 RAB27B JAG1 LHFPL2 SIRT1
HOXB5 VASH2 DTX4 NRIP1 YWHAG EPHA4 VANGL2 HDC PDK3 E2F7 GABBR1 P2RY2 STAG2 DOCK9 MCTS1 STAMBP ADCY9 TBC1D25 RFT1 ADGRL2 KHDRBS2 TGFA AGPAT4 SOS1 LARP1
UBN2 BCL9 BCR RFX7 FOXK2 CSNK1D DRP2 SLC5A1 ELOA KLHL28 RNF7 DTD1 BDNF MAPRE3 AHCYL2 HBP1 PAFAH1B2 PKNOX1 HNRNPDL CISD1 ADAM17 PCDH17 VAMP2 BACE1 USP34
SIRPA TMEM178B USP31 KPNA1 KCNA7 RAP1B RIT1 MYLK4 B3GNT1 UNKL ZHX3 SLC7A1 MAP3K20 SP4 NDC1 GABRB2 NONO HSPG2 PLEKHA1 KRT2 TAF2 FAM222B AFF4 HDAC4 DELE1
DDX5 NNAT BTG1 SLC30A3 ATG4B OTUD7B HS2ST1 UBE2Q1 TGIF2 TET3 ATXN7L3 ROBO2 NXN ARID2 TMEFF2 CCNT2 UBN1 GAB1 MMP16 BAHD1 KIF5A CELF1 ZNF146 FBXO28 CMTR1
HIF1AN MMRN2 NEXMIF FBXO21 GRIPAP1 XPR1 CCNL2 KIF1C HPCAL4 TEAD1 TLE4 OLA1 RIOX2 ANKRD13B ARL4C HS3ST5 MYB SATB2 RUSC1 KIAA0232 GPC3 SLC35F1 EGLN3 PCDH11Y PCDH7
KAT7 B3GALNT2 MAGIX CCAR2 PCDH11X PKD2 TSPAN3 NKIRAS2 NFATC4 GPR12 TXLNG RICTOR HLF RBMS1 PALS1 PTEN HNRNPA3 PXYLP1 ABHD15 CYTH3 UBQLN2 CABLES2 FBXW7 NAA50 GPCPD1
AHDC1 PROK1 ARMCX6 MCF2L EN2 CCDC85C SCN3A ANK2 KANSL1 TLL2 SUZ12 WDFY1 PPM1A TNRC6A MOSMO PI4KB SYN1 RNF44 PAPSS2 SEMA3E PDSS2 CTBP1 CELSR3 TNKS INO80D
LINC02898 PPM1E MAFG NR1I2 RUNX1T1 NREP ZC3H7B RPS6KA3 SRGAP1 SLAIN2 ALKBH5 ARID1B RAB8B ATP2A2 DGKG GIT1 HIC1 PGBD5 HELZ ZNF24 MED12L PAG1 VSX2 IL21R BRWD3
EGR3 ANKRD52 PCGF5 BCL2 NAP1L1 PPP1CB CDK6 CUX1 FAF2 TRPM7 BAG1 CLSPN TENM1 PTPN3 SPRY4 SCN1A CALU CELF2 OTULIN DGKE FOXP1 PTPN1 KCMF1 SP3 ZFAND5
ENTPD7 ABHD2 MVB12B HNRNPUL2 MAPK1 ZIC1 USP9X SOCS4 PIP4K2B KPNA4 ZNF346 NFAT5 PAK2 ONECUT2 POU2F1 CREB1 ARHGAP35 LUZP1 TRPS1 VAPA SOX12 EPOP RELT UBE2H RC3H1
PACSIN1 DDN PAPPA IRGQ TRIQK KCNMA1 CXADR NUFIP2 IP6K1 GATAD2B CYB561D1 CNP
